Disease: Glycogen Storage Disease Type I
Species: Homo sapiens
Database: DisGeNET, all sources
UMLS: C0017920
Class: Disease or Syndrome

Score 0.3 or more (2):
G6PC1, SLC37A4

Score below 0.1, mostly text-mined (22):
- HCA1 (Hypercalciuria, absorptive, 1)
- HYCC1 (hyccin PI4KA lipid kinase complex subunit 1)
- GYPE (glycophorin E (MNS blood group))
- ABCA1 (ATP binding cassette subfamily A member 1)
- APOA4 (apolipoprotein A4)
- APOB (apolipoprotein B)
- BTD (biotinidase)
- CSF3 (colony stimulating factor 3)
- GCK (glucokinase)
- HGF (hepatocyte growth factor)
- IGF2R (insulin like growth factor 2 receptor)
- LPL (lipoprotein lipase)
- PHKA2 (phosphorylase kinase regulatory subunit alpha 2)
- PYGL (glycogen phosphorylase L)
- HNF1A (HNF1 homeobox A)
- VWF (von Willebrand factor)
- LATS1 (large tumor suppressor kinase 1)
- NR1H3 (nuclear receptor subfamily 1 group H member 3)
- SIRT1 (sirtuin 1)
- MLXIPL (MLX interacting protein like)
- G6PC3 (glucose-6-phosphatase catalytic subunit 3)
- MIR130B (microRNA 130b)
